GO0034739 histone deacetylase activity h4 k16 specific
Mus musculus, miEAA, miRWalk GO mature

microRNAs (14):
mmu-mir-10a, mmu-miR-10a-5p, mmu-miR-133a-3p, mmu-miR-140-5p, mmu-miR-17-5p, mmu-miR-1a-3p, mmu-miR-206-3p, mmu-miR-29b-3p, mmu-miR-301b-3p, mmu-miR-324-3p, mmu-miR-340-5p, mmu-miR-362-5p, mmu-miR-758-3p, mmu-miR-9-5p
